Organism: Mus musculus
Source: Alliance of Genome Resources curated wild-type expression (part 1 of 17)
Aspect: anatomical structure
Further genes annotated only to more specific terms: 3832

Genes expressed here (7487):
- Nme2: (TS28, northern) PMID:10452942; (TS28, northern) PMID:12383506; 4 more
- Ttpa: (TS28, RT-PCR) PMID:15939374
- Dlx4: (TS28, RNA in situ) PMID:24952961
- Gba1: (TS24, RT-PCR) PMID:17883393; (TS26, RNA in situ) PMID:11749048; 7 more
- Cops2: (TS28, northern) PMID:10087198; (TS28, northern) PMID:15183309; 1 more
- Trim50: (TS24, RT-PCR) PMID:26025256
- Mrps16: (TS28, RT-PCR) PMID:32987154
- Exoc4 (exocyst complex component 4): (TS23, RNA in situ) PMID:21267068
- Wls: (TS21, immunohistochemistry) PMID:20549736; (TS22, immunohistochemistry) PMID:20549736
- Tmem125: (TS28, RT-PCR) PMID:19624305
- Nefm: (TS27, immunohistochemistry) PMID:20621059; (TS27, immunohistochemistry) PMID:9106466; 14 more
- Cd81: (TS22, RT-PCR) PMID:20168089
- Tgfbrap1: (TS28, northern) PMID:20961651; (TS28, western) PMID:20961651
- Pdzd4: (TS23, RNA in situ) PMID:21267068
- Pcyt1b: (TS28, RT-PCR) PMID:12842190; (TS28, RT-PCR) PMID:15798219; 3 more
- Cnot6: (TS23, western) PMID:21741365; (TS27, western) PMID:21741365; 4 more
- Adcy2: (TS26, RNA in situ) PMID:24952961; (TS24, RNA in situ) PMID:24952961; 3 more
- Parg: (TS28, knock-in reporter) PMID:24194600
- Adamts5: (TS28, knock-in reporter); (TS28, RT-PCR) PMID:12466854; 2 more
- Slc25a28: (TS28, northern) PMID:16511496
- Cds1: (TS28, northern) PMID:16023307; (TS26, RNA in situ) PMID:24952961; 4 more
- Efna1: (TS24, RNA in situ) PMID:24952961; (TS28, RT-PCR) PMID:17039519; 4 more
- Atp6v0c: (TS28, northern) PMID:11441017
- Lat2: (TS28, RT-PCR) PMID:11003705
- Rnf183: (TS28, knock-in reporter) PMID:24194600
- Nwd1 (NACHT and WD repeat domain containing 1): (TS26, western) PMID:30004576; (TS27, western) PMID:30004576; 3 more
- Dgat2: (TS22, RT-PCR) PMID:25602705
- Kif26a: (TS28, RT-PCR) PMID:30208315; (TS28, western) PMID:19914172
- Mat2a: (TS27, RT-PCR) PMID:34702858; (TS23, RT-PCR) PMID:34702858; 5 more
- Grsf1: (TS27, RT-PCR) PMID:18593884; (TS24, RT-PCR) PMID:18593884; 10 more
- Tmod2: (TS28, western) PMID:38508714; (TS28, western) PMID:12799133; 4 more
- Prkacb: (TS22, RNA in situ) PMID:2619996; (TS28, RT-PCR)
- Gstm6: (TS21, RT-PCR) PMID:19098141
- Txn2: (TS26, RT-PCR) PMID:21858002
- Calcb: (TS19, RNA in situ) PMID:24952961; (TS24, RNA in situ) PMID:24952961; 9 more
- Areg: (TS26, RNA in situ) PMID:24952961; (TS28, RNA in situ) PMID:24952961; 1 more
- Plxnb3: (TS26, RT-PCR) PMID:31291246; (TS28, RNA in situ) PMID:24952961; 2 more
- Agpat3: (TS27, RT-PCR) PMID:12466855; (TS28, RT-PCR) PMID:12466854; 2 more
- Plxnb2: (TS21, RNA in situ) PMID:24952961; (TS26, RNA in situ) PMID:24952961; 3 more
- Kit (Kit proto-oncogene receptor tyrosine kinase): (TS26, RNA in situ) PMID:24952961; (TS26, RNA in situ) PMID:25736805; 15 more
- Hoxa7: (TS21, RT-PCR) PMID:30992047; (TS28, RNA in situ) PMID:24952961; 1 more
- Gm19656: (TS28, RT-PCR) PMID:34861058
- Pbx4: (TS21, RNA in situ) PMID:24952961; (TS28, RNA in situ) PMID:24952961; 2 more
- Vamp3: (TS28, western) PMID:15920476
- Cbx1: (TS28, northern) PMID:1708124
- Pcdhb19: (TS21, RT-PCR) PMID:18279309; (TS27, RT-PCR) PMID:18279309; 5 more
- Id1: (TS22, RNA in situ) PMID:7637581; (TS23, RT-PCR) PMID:9418957; 17 more
- Adm: (TS22, RNA in situ) PMID:9724050; (TS19, immunohistochemistry) PMID:9724050; 10 more
- Cul3: (TS18, western) PMID:25888806; (TS28, western) PMID:10500095; 4 more
- Slc16a3: (TS22, immunohistochemistry) PMID:39747033; (TS28, knock-in reporter) PMID:24194600
- Aqp1: (TS28, knock-in reporter) PMID:24194600
- Sirpa: (TS28, knock-in reporter) PMID:24194600
- Dio3os: (TS28, RT-PCR) PMID:16309881; (TS26, RT-PCR) PMID:34248495
- Cntnap5b: (TS28, RT-PCR) PMID:18949514
- B130002B16Rik (Riken cDNA B130002B16 gene): (TS22, RT-PCR) PMID:23515577; (TS24, RT-PCR) PMID:23515577; 9 more
- Crabp1: (TS18, western) PMID:21409183
- Dad1: (TS28, RT-PCR)
- Itgbl1: (TS28, RNA in situ) PMID:24952961; (TS26, RNA in situ) PMID:24952961; 1 more
- Rin3 (Ras and Rab interactor 3): (TS28, knock-in reporter) PMID:24194600
- Ubash3a: (TS17, RNA in situ) PMID:12466854
- Opalin: (TS28, RT-PCR) PMID:18490449; (TS28, RNA in situ) PMID:18490449
- B3gnt2: (TS28, RNA in situ) PMID:24952961; (TS28, northern) PMID:11210191; 5 more
- En1: (TS24, RNA in situ) PMID:24952961; (TS20, northern) PMID:2892757; 9 more
- Sema5b: (TS28, RNA in situ) PMID:24952961; (TS24, RNA in situ) PMID:24952961; 6 more
- Nkain4: (TS22, RNA in situ) PMID:17953485
- Ylpm1: (TS28, knock-in reporter) PMID:24194600
- Fmn1: (TS27, RT-PCR) PMID:26272686; (TS28, RT-PCR) PMID:26272686; 4 more
- Hspb8: (TS28, northern) PMID:11133685; (TS28, RNA in situ) PMID:24952961; 5 more
- Aste1: (TS28, RT-PCR) PMID:15953540
- Rad23a: (TS22, RT-PCR) PMID:18369441
- Trpc6: (TS28, RNA in situ) PMID:24952961; (TS28, knock-in reporter) PMID:24194600; 2 more
- Shmt1: (TS25, RT-PCR) PMID:34702858; (TS18, RT-PCR) PMID:34702858; 5 more
- Grp: (TS21, RNA in situ) PMID:24952961; (TS24, RNA in situ) PMID:24952961; 3 more
- Bcl2a1a: (TS27, RT-PCR) PMID:8952545; (TS25, RT-PCR) PMID:8952545; 6 more
- Get1 (guided entry of tail-anchored proteins factor 1): (TS17, RNA in situ) PMID:12466854; (TS28, knock-in reporter) PMID:24194600; 2 more
- Supt4a: (TS28, RT-PCR) PMID:9776760; (TS28, northern) PMID:8786137
- Adgrb3: (TS28, western) PMID:15225653; (TS26, northern) PMID:15225653; 5 more
- Jak2: (TS23, RNA in situ) PMID:21267068; (TS28, RT-PCR)
- Vrk2 (vaccinia related kinase 2): (TS28, RT-PCR) PMID:12417526
- Npy (neuropeptide Y): (TS19, RNA in situ) PMID:24952961; (TS24, RNA in situ) PMID:24952961; 3 more
- Eps8l1: (TS28, knock-in reporter) PMID:24194600
- Foxo4 (forkhead box O4): (TS28, northern) PMID:10880363
- Scg5 (secretogranin V): (TS23, RNA in situ) PMID:21267068; (TS21, RNA in situ) PMID:24952961; 7 more
- Atg3: (TS28, knock-in reporter) PMID:24194600
- Nin: (TS28, knock-in reporter) PMID:24194600
- Tank: (TS28, RT-PCR)
- Lpcat1: (TS28, knock-in reporter) PMID:24194600
- Gm11837: (TS28, RT-PCR) PMID:29716997
- F2r: (TS28, northern) PMID:15457341
- Stox2: (TS28, knock-in reporter) PMID:24194600
- Gfra4: (TS22, RT-PCR) PMID:22855506; (TS23, RT-PCR) PMID:22855506; 6 more
- Cfap298: (TS27, RT-PCR) PMID:12466855; (TS17, RNA in situ) PMID:12466854; 2 more
- Masp2: (TS26, immunohistochemistry) PMID:28462915
- Ppm1e: (TS28, RT-PCR) PMID:31202927
- Brk1: (TS28, northern) PMID:20861187; (TS28, knock-in reporter) PMID:20861187; 1 more
- Pip5k1b: (TS28, northern) PMID:15018809
- D16Ertd472e (DNA segment, Chr 16, ERATO Doi 472, expressed): (TS28, western) PMID:27404227; (TS22, western) PMID:27404227; 4 more
- Rhd: (TS28, northern) PMID:10495887
- Galc: (TS28, RT-PCR) PMID:17883393; (TS22, RT-PCR) PMID:17883393; 4 more
- Il11ra2: (TS28, RT-PCR) PMID:8973540; (TS28, northern) PMID:8662802
- Mef2b: (TS28, knock-in reporter) PMID:24194600; (TS28, RT-PCR) PMID:24694307; 2 more
- Otor: (TS22, RT-PCR) PMID:11161796; (TS28, RT-PCR) PMID:11161796
- Epha7: (TS28, northern) PMID:8750872; (TS28, northern) PMID:8541219; 15 more
- Steap4: (TS28, RNA in situ) PMID:24952961; (TS26, RNA in situ) PMID:24952961; 1 more
- Efna3: (TS21, RNA in situ) PMID:24952961; (TS24, RNA in situ) PMID:24952961; 4 more
- Irx5: (TS26, RNA in situ) PMID:24952961; (TS24, RNA in situ) PMID:24952961; 3 more
- Nol8: (TS21, RT-PCR) PMID:16033648
- Lsr: (TS28, RNA in situ) PMID:24952961; (TS28, RT-PCR) PMID:25753034; 3 more
- D11Pas56: (TS28, RT-PCR) PMID:12383505
- Hif1an: (TS28, western) PMID:20399150
- Nr5a1: (TS28, RNA in situ) PMID:24952961; (TS26, RNA in situ) PMID:24952961; 7 more
- Hoxc8 (homeobox C8): (TS24, RNA in situ) PMID:24952961; (TS21, RNA in situ) PMID:24952961; 3 more
- C1qa: (TS24, RNA in situ) PMID:24952961; (TS21, RNA in situ) PMID:24952961; 3 more
- Maob (monoamine oxidase B): (TS21, RT-PCR) PMID:21697081; (TS23, RT-PCR) PMID:21697081; 13 more
- Lhx5: (TS24, RNA in situ) PMID:24952961; (TS28, northern) PMID:9022063; 4 more
- Pcdha7: (TS26, RNA in situ) PMID:24952961; (TS23, RNA in situ) PMID:21267068; 5 more
- Foxe3 (forkhead box E3): (TS20, RNA in situ) PMID:10890982; (TS20, RNA in situ) PMID:22002806; 4 more
- Cspp1 (centrosome and spindle pole associated protein 1): (TS21, RT-PCR) PMID:17431699; (TS28, RT-PCR) PMID:17431699; 1 more
- Mrpl1: (TS28, RT-PCR) PMID:32987154
- Rab10: (TS28, RT-PCR) PMID:37042948
- Elavl2: (TS27, RT-PCR) PMID:16033648; (TS27, RT-PCR) PMID:17567914; 6 more
- Nova1: (TS25, RT-PCR) PMID:22258141; (TS22, RT-PCR) PMID:22258141; 4 more
- Apoe: (TS26, RNA in situ) PMID:24952961; (TS19, RNA in situ) PMID:24952961; 9 more
- Pias2: (TS23, northern) PMID:9256341
- Gpr155: (TS28, RT-PCR) PMID:20537985
- Chmp2b (charged multivesicular body protein 2B): (TS20, western) PMID:25698751; (TS28, western) PMID:25698751; 4 more
- Sort1: (TS28, knock-in reporter) PMID:24194600; (TS24, RNA in situ) PMID:24952961; 4 more
- Hmgn1: (TS17, RNA in situ) PMID:12466854; (TS28, RT-PCR) PMID:12466854; 5 more
- Trmt1l: (TS28, northern) PMID:17198746; (TS26, knock-in reporter) PMID:17198746; 2 more
- Vax1: (TS21, RNA in situ) PMID:24952961; (TS28, knock-in reporter) PMID:24194600; 4 more
- Chrnb2: (TS26, RNA in situ) PMID:24952961; (TS28, knock-in reporter) PMID:24194600; 9 more
- Ttc39c: (TS23, RNA in situ) PMID:21267068
- Hnrnph1: (TS27, RT-PCR) PMID:16033648; (TS21, RT-PCR) PMID:16033648; 4 more
- Ca13: (TS28, RT-PCR) PMID:23233153
- Atf6: (TS19, RT-PCR) PMID:16452489; (TS28, RT-PCR) PMID:19633360
- Bptf: (TS23, RNA in situ) PMID:35604347
- Mrpl45: (TS28, RT-PCR) PMID:32987154
- Zfp414: (TS28, RT-PCR) PMID:15112104
- Scamp5: (TS28, knock-in reporter) PMID:24194600
- Nhlh1: (TS19, RNA in situ) PMID:24952961; (TS20, RNA in situ) PMID:1729708; 6 more
- Trib2: (TS28, RT-PCR) PMID:24732777; (TS27, RT-PCR) PMID:24732777; 10 more
- Tmem26: (TS28, RT-PCR) PMID:21980401
- Prps1: (TS23, western) PMID:22645261; (TS27, western) PMID:22645261; 4 more
- Frg1 (FSHD region gene 1): (TS28, northern) PMID:9166581
- Mir721: (TS23, northern) PMID:16566924; (TS28, northern) PMID:16566924; 5 more
- St6galnac3: (TS28, RT-PCR) PMID:10381338; (TS28, RT-PCR) PMID:10207017; 2 more
- AI837181: (TS28, knock-in reporter) PMID:24194600
- Afg2a: (TS28, knock-in reporter) PMID:24194600
- Rora: (TS26, RNA in situ) PMID:24952961; (TS20, western) PMID:41501308; 10 more
- Fmn2: (TS28, RT-PCR) PMID:26272686; (TS20, RNA in situ) PMID:10781961; 4 more
- Smad5: (TS28, northern) PMID:10079220; (TS28, northern) PMID:9076683; 5 more
- Dcun1d5: (TS24, RNA in situ) PMID:24952961; (TS28, RNA in situ) PMID:24952961; 3 more
- Gnpda1 (glucosamine-6-phosphate deaminase 1): (TS28, northern) PMID:10964516
- Phpt1: (TS28, knock-in reporter) PMID:24194600
- C1ql4: (TS20, RT-PCR) PMID:20525073; (TS22, RT-PCR) PMID:20525073; 5 more
- Lrpprc: (TS28, northern) PMID:12071956
- Apln: (TS23, RNA in situ) PMID:21267068; (TS28, knock-in reporter) PMID:24194600
- Gtsf1l: (TS28, RT-PCR) PMID:17919994
- Nsd1: (TS21, RNA in situ) PMID:24952961; (TS19, RNA in situ) PMID:24952961; 4 more
- Mmd: (TS28, RT-PCR) PMID:18769639
- Pdgfb: (TS24, RNA in situ) PMID:24952961; (TS26, RNA in situ) PMID:24952961; 3 more
- Phf8: (TS26, RT-PCR) PMID:16199551; (TS24, RT-PCR) PMID:16199551; 4 more
- Septin9: (TS28, RT-PCR) PMID:22575789; (TS28, northern) PMID:10666245; 1 more
- Edn1: (TS22, RT-PCR) PMID:12193078; (TS25, RT-PCR) PMID:12193078; 5 more
- Trpc5: (TS26, RNA in situ) PMID:24952961; (TS19, RNA in situ) PMID:24952961; 3 more
- Mrpl30: (TS28, RT-PCR) PMID:32987154
- Arhgef25: (TS21, RNA in situ) PMID:24952961; (TS24, RNA in situ) PMID:24952961; 6 more
- Ptpru: (TS27, western) PMID:9054423; (TS28, northern) PMID:9272866; 9 more
- Il6: (TS24, northern) PMID:8148154; (TS22, northern) PMID:8148154; 18 more
- Mrps12: (TS28, RT-PCR) PMID:32987154
- Abi1: (TS28, western) PMID:10995551; (TS28, western) PMID:15572692; 4 more
- Arg1: (TS23, RNA in situ) PMID:12049781; (TS25, RNA in situ) PMID:12049781; 3 more
- Grin1: (TS28, RT-PCR); (TS24, RNA in situ) PMID:24952961; 10 more
- Zfp26: (TS28, northern) PMID:3143103
- Gabrg2: (TS26, RNA in situ) PMID:24952961; (TS21, RNA in situ) PMID:24952961; 12 more
- Bcl2: (TS26, western) PMID:12851714; (TS28, RT-PCR) PMID:24982181; 20 more
- Tnfrsf19: (TS28, northern) PMID:10764796
- Kcnh5: (TS28, RT-PCR); (TS28, knock-in reporter)
- Mrpl53: (TS28, RT-PCR) PMID:32987154
- Mrpl16: (TS28, RT-PCR) PMID:32987154
- Tug1: (TS27, RNase protection) PMID:15797018; (TS27, northern) PMID:15797018; 2 more
- Auts2: (TS21, western) PMID:25519132; (TS26, western) PMID:25519132; 8 more
- Mprip: (TS23, RNA in situ) PMID:21267068
- Aqp8: (TS28, RT-PCR) PMID:9388476
- Prdx1: (TS28, RT-PCR) PMID:10548725; (TS28, northern) PMID:10548725
- Itfg1: (TS23, RNA in situ) PMID:21267068
- Efhd2: (TS23, RNA in situ) PMID:21267068; (TS28, western) PMID:25133820
- Rgs4: (TS26, RNA in situ) PMID:24952961; (TS24, RNA in situ) PMID:24952961; 5 more
- Pcdhgb7: (TS21, RT-PCR) PMID:24698270
- Hk2: (TS26, RT-PCR) PMID:20926767; (TS26, RT-PCR) PMID:32152094; 3 more
- Myo15a: (TS28, northern) PMID:9603735; (TS28, RT-PCR) PMID:9603735
- Thoc3: (TS28, western) PMID:38331934; (TS26, western) PMID:38331934; 2 more
- Dstyk: (TS28, northern) PMID:17123648; (TS28, western) PMID:17123648
- Ccdc89: (TS28, RNase protection) PMID:14648848
- Slc7a6: (TS28, RT-PCR) PMID:15537664
- St3gal2: (TS28, northern) PMID:9184827; (TS28, RT-PCR) PMID:10381338; 8 more
- Skor2: (TS28, RT-PCR) PMID:18522874; (TS26, RT-PCR) PMID:31291246; 2 more
- Ca9: (TS19, immunohistochemistry) PMID:16719910; (TS20, immunohistochemistry) PMID:16719910; 5 more
- Ptcd1: (TS27, RT-PCR) PMID:16033648; (TS21, RT-PCR) PMID:16033648
- Vegfa: (TS26, RNA in situ) PMID:24952961; (TS27, RNA in situ) PMID:1592003; 28 more
- H4c6: (TS28, RT-PCR) PMID:21605641; (TS27, RT-PCR) PMID:21605641
- Mc4r: (TS21, RNA in situ) PMID:24952961; (TS28, RNA in situ) PMID:24952961; 3 more
- Ppm1l: (TS23, RNA in situ) PMID:21267068
- Psap: (TS20, RT-PCR) PMID:15469878; (TS20, RT-PCR) PMID:17883393; 19 more
- M6pr: (TS28, northern) PMID:1319896; (TS25, RNA in situ) PMID:1319896
- Cyth2: (TS27, RT-PCR) PMID:30674481
- Tial1: (TS21, RT-PCR) PMID:16033648; (TS27, RT-PCR) PMID:16033648
- Apba2: (TS19, RNA in situ) PMID:24952961; (TS28, RNA in situ) PMID:24952961; 3 more
- Slfn1 (schlafen 1): (TS28, knock-in reporter) PMID:24194600
- Tlx2: (TS19, RNA in situ) PMID:24952961; (TS21, RNA in situ) PMID:24952961; 1 more
- B4galnt1: (TS20, RT-PCR) PMID:17883393; (TS28, RT-PCR) PMID:17883393; 6 more
- Hint2 (histidine triad nucleotide binding protein 2): (TS28, RT-PCR) PMID:12748294
- Hmg20a: (TS21, western) PMID:39395799; (TS23, RNA in situ) PMID:21267068; 6 more
- Ngrn: (TS28, northern) PMID:11118320
- Phc1: (TS28, northern) PMID:9009205; (TS28, western) PMID:9571155
- Ndrg2: (TS28, western) PMID:16520977
- Sos2: (TS28, northern) PMID:1631150
- Trpv4: (TS24, RNA in situ) PMID:24952961; (TS28, RNA in situ) PMID:24952961; 2 more
- Qki: (TS27, northern) PMID:8589716; (TS28, northern) PMID:8589716; 2 more
- Acd: (TS28, northern) PMID:15537664; (TS28, RT-PCR) PMID:15537664
- Hnrnpab: (TS28, RNA in situ) PMID:24952961; (TS28, knock-in reporter) PMID:24194600; 9 more
- Six4: (TS28, RNA in situ) PMID:24952961
- Slc17a8: (TS26, RNA in situ) PMID:24952961; (TS19, RNA in situ) PMID:24952961; 3 more
- Synpo: (TS26, western) PMID:23000407; (TS24, western) PMID:23000407; 1 more
- Septin3: (TS28, RT-PCR) PMID:22575789; (TS28, northern) PMID:10446280; 2 more
- Igf2bp3: (TS27, RT-PCR) PMID:16033648; (TS21, RT-PCR) PMID:16033648
- Vgf: (TS26, RNA in situ) PMID:24952961; (TS28, RNA in situ) PMID:24952961; 3 more
- Anxa11: (TS28, RNA in situ) PMID:24952961
- Ccne1: (TS17, western) PMID:28340616; (TS28, western) PMID:10380928; 3 more
- Sez6l2: (TS20, RNA in situ) PMID:19242545; (TS17, RNA in situ) PMID:19242545
- Macf1: (TS28, northern) PMID:8954775; (TS22, western) PMID:25224226; 5 more
- Rab11fip3: (TS28, RT-PCR) PMID:17089410; (TS27, RT-PCR) PMID:17089410
- Gla: (TS28, RT-PCR)
- Mertk: (TS28, RNA in situ) PMID:24952961; (TS28, northern) PMID:7784083; 2 more
- Ptpn9: (TS28, northern) PMID:16330817; (TS28, western) PMID:16330817
- Wee1: (TS17, RT-PCR) PMID:28340616
- Rtn3: (TS23, RNA in situ) PMID:21267068; (TS28, northern) PMID:11990451; 2 more
- Htr5b: (TS28, RNA in situ) PMID:24952961; (TS26, RNA in situ) PMID:24952961; 2 more
- Lbx1: (TS20, RT-PCR) PMID:38280229; (TS24, RNA in situ) PMID:24952961; 4 more
- Grhl1: (TS26, RNA in situ) PMID:24952961; (TS24, RNA in situ) PMID:24952961; 3 more
- Igh-V7183: (TS28, RT-PCR)
- Gnat1: (TS28, RT-PCR) PMID:8858601
- Zfp51 (zinc finger protein 51): (TS28, northern) PMID:10384051
- Ngfr: (TS19, RNA in situ) PMID:24952961; (TS24, RNA in situ) PMID:24952961; 6 more
- Gnb5: (TS27, RT-PCR) PMID:20186915
- Sorbs1: (TS23, RNA in situ) PMID:21267068; (TS27, RT-PCR) PMID:22846424; 5 more
- Clic6: (TS27, RT-PCR) PMID:19998061; (TS24, RT-PCR) PMID:19998061; 5 more
- Mir183: (TS28, RT-PCR) PMID:17597072
- Sf3a2: (TS28, RNase protection) PMID:8541848; (TS28, RT-PCR) PMID:11602354
- Vipr2: (TS24, RNA in situ) PMID:24952961; (TS22, northern) PMID:8627335; 8 more
- Tmem35a: (TS28, RNA in situ) PMID:27170659; (TS27, RNA in situ) PMID:27170659; 1 more
- Trem2: (TS26, northern) PMID:18404378; (TS22, northern) PMID:18404378; 3 more
- Slc2a10: (TS23, RNA in situ) PMID:21267068
- Ldb1: (TS26, northern) PMID:10393337; (TS26, RNA in situ) PMID:24952961; 8 more
- Hnrnpa0: (TS21, RT-PCR) PMID:16033648; (TS27, RT-PCR) PMID:16033648
- Plac1: (TS23, RT-PCR) PMID:24014101; (TS26, RT-PCR) PMID:24014101; 2 more
- Mapk7 (mitogen-activated protein kinase 7): (TS28, RT-PCR) PMID:11139578; (TS23, RNA in situ) PMID:21267068; 1 more
- Prr15: (TS28, RT-PCR) PMID:31202927
- H1f1: (TS22, RNA in situ) PMID:21122108
- Usp9x: (TS27, RT-PCR) PMID:12023983; (TS28, RT-PCR) PMID:12023983; 2 more
- Ube2n: (TS24, RNA in situ) PMID:15582152; (TS22, RNA in situ) PMID:15582152
- Mir19b-2: (TS23, RT-PCR) PMID:37679839
- Ripk1 (receptor (TNFRSF)-interacting serine-threonine kinase 1): (TS20, immunohistochemistry) PMID:21368761
- Anapc4: (TS28, western) PMID:34942119; (TS27, western) PMID:34942119; 1 more
- Ppp1r3g: (TS28, RT-PCR) PMID:31202927
- Nbas: (TS24, RT-PCR) PMID:26025256; (TS19, immunohistochemistry) PMID:29929043
- Dpysl3: (TS25, RNA in situ) PMID:10956643; (TS28, western) PMID:22234963
- Mir431: (TS28, northern) PMID:16566924; (TS27, northern) PMID:16566924; 6 more
- Spata13: (TS28, northern) PMID:12799088; (TS21, northern) PMID:12799088; 1 more
- Tcf4: (TS19, RNA in situ) PMID:24952961; (TS26, RNA in situ) PMID:24952961; 6 more
- Phf12 (PHD finger protein 12): (TS28, northern) PMID:11390640
- Ppox: (TS28, RT-PCR)
- Eif4a2: (TS25, RNA in situ) PMID:14651920; (TS27, RNA in situ) PMID:14651920; 1 more
- Irx4: (TS19, RNA in situ) PMID:24952961; (TS26, RNA in situ) PMID:24952961; 3 more
- Hif1a: (TS25, northern) PMID:11914036; (TS26, northern) PMID:11914036; 15 more
- Fem1a: (TS28, northern) PMID:9828124
- Nfia: (TS28, RNA in situ) PMID:24952961; (TS28, northern) PMID:9056636; 7 more
- Ccr9: (TS28, northern) PMID:10229797
- D11Pas49: (TS28, RT-PCR) PMID:12383505
- Cdc25a: (TS21, RNA in situ) PMID:7635051; (TS28, RT-PCR) PMID:24982181; 4 more
- Rhebl1: (TS28, RT-PCR) PMID:17540781; (TS23, RNA in situ) PMID:21267068
- Kif21b: (TS27, immunohistochemistry) PMID:32415109
- Zdhhc11: (TS28, knock-in reporter) PMID:24194600
- Dsg1b: (TS19, RNA in situ) PMID:24952961; (TS28, RNA in situ) PMID:24952961
- Pcsk2: (TS21, RNA in situ) PMID:24952961; (TS19, RNA in situ) PMID:24952961; 3 more
- Zfp219: (TS17, RNA in situ) PMID:24146773; (TS19, RNA in situ) PMID:24146773; 1 more
- Sfrp1: (TS26, RNA in situ) PMID:35210419; (TS26, RNA in situ) PMID:24952961; 9 more
- Rnmt: (TS28, knock-in reporter) PMID:24194600; (TS24, RNA in situ) PMID:15582152; 1 more
- Rbm45: (TS27, RT-PCR) PMID:16033648; (TS21, RT-PCR) PMID:16033648
- Src: (TS28, RT-PCR); (TS28, western) PMID:21915273; 3 more
- Umodl1: (TS28, RT-PCR) PMID:12466854; (TS17, RNA in situ) PMID:12466854
- Tmem235: (TS28, RT-PCR) PMID:21276448
- Poglut2: (TS25, RT-PCR) PMID:11167020
- Fjx1: (TS20, RNA in situ) PMID:16059920; (TS28, northern) PMID:10072791; 1 more
- Yod1: (TS28, knock-in reporter) PMID:24194600
- Ctsa: (TS25, RT-PCR) PMID:7959780; (TS27, RT-PCR) PMID:7959780; 1 more
- Cirbp: (TS27, RT-PCR) PMID:16033648; (TS21, RT-PCR) PMID:16033648
- Mtmr3: (TS28, knock-in reporter) PMID:24194600
- Brpf3: (TS23, RNA in situ) PMID:21267068; (TS28, RT-PCR) PMID:26677226; 1 more
- Clstn1 (calsyntenin 1): (TS28, western) PMID:11161476; (TS28, western) PMID:24613359; 8 more
- Clk4: (TS28, northern) PMID:9307018; (TS28, RT-PCR) PMID:9339371
- D11Pas23: (TS28, RT-PCR) PMID:12383505
- Dppa5a: (TS28, northern) PMID:12787504
- Nckap1: (TS19, RNA in situ) PMID:24952961; (TS24, RNA in situ) PMID:24952961; 5 more
- Ptpn11: (TS28, RT-PCR); (TS27, western) PMID:12971893
- Zfp52: (TS25, RT-PCR) PMID:16971476; (TS21, RT-PCR) PMID:16971476
- Usp38: (TS28, knock-in reporter) PMID:24194600
- Gjc3: (TS28, northern) PMID:11501764
- Srsf3: (TS24, RT-PCR) PMID:34354569; (TS22, RT-PCR) PMID:34354569; 2 more
- Emg1: (TS28, immunohistochemistry) PMID:25708872; (TS28, knock-in reporter) PMID:24194600; 1 more
- Tldc2: (TS28, RT-PCR) PMID:26668325; (TS28, RNA in situ) PMID:26668325
- Sox11: (TS23, immunohistochemistry) PMID:29973868; (TS28, RNA in situ) PMID:24952961; 19 more
- Slc38a5: (TS22, RT-PCR) PMID:19642194; (TS23, RNA in situ) PMID:21267068; 2 more
- Atp6v1c1: (TS28, northern) PMID:12527205
- Spast: (TS28, western) PMID:31150727; (TS18, western) PMID:31150727; 2 more
- Gm12962: (TS28, RT-PCR) PMID:29716997
- Ncoa6 (nuclear receptor coactivator 6): (TS28, RNA in situ) PMID:10681503
- Nkx6-3 (NK6 homeobox 3): (TS19, RNA in situ) PMID:24952961; (TS21, RNA in situ) PMID:24952961; 3 more
- Neurog1: (TS24, RNA in situ) PMID:24952961; (TS28, RNA in situ) PMID:24952961; 3 more
- Pafah1b2: (TS19, RNA in situ) PMID:22522921; (TS28, RT-PCR)
- Pcdhgb2: (TS21, RT-PCR) PMID:24698270
- Meis3: (TS19, RNA in situ) PMID:24952961; (TS28, RNA in situ) PMID:24952961; 5 more
- C1ql3: (TS28, RT-PCR) PMID:20525073; (TS28, RT-PCR) PMID:21378161; 5 more
- Stat1: (TS26, RNA in situ) PMID:24952961; (TS27, northern) PMID:10867663; 9 more
- Apc2: (TS26, RNA in situ) PMID:24952961; (TS23, RNA in situ) PMID:21267068; 10 more
- Reep2 (receptor accessory protein 2): (TS23, RNA in situ) PMID:21267068
- Lrrc7: (TS23, RNA in situ) PMID:21267068
- Scara3: (TS26, RNA in situ) PMID:24952961; (TS28, RNA in situ) PMID:24952961; 2 more
- Shf: (TS28, knock-in reporter) PMID:24194600
- 1700088E04Rik: (TS28, knock-in reporter) PMID:24194600
- Mrc2: (TS28, northern) PMID:8702911
- Nenf: (TS26, RNA in situ) PMID:15605373; (TS28, RNA in situ) PMID:15605373; 1 more
- Lrrc8a: (TS28, knock-in reporter) PMID:24194600
- Mirlet7a-2: (TS23, northern) PMID:15845075; (TS28, RT-PCR) PMID:31354981
- Abcd2: (TS26, northern) PMID:10504404; (TS28, northern) PMID:10504404; 1 more
- Slc37a4: (TS28, RT-PCR) PMID:9822626; (TS28, northern) PMID:9822626
- Apaf1: (TS28, RNA in situ) PMID:34518561; (TS26, western) PMID:18037375; 3 more
- Asxl3: (TS23, RT-PCR) PMID:37679839
- Gnpat: (TS28, northern) PMID:11171065; (TS27, northern) PMID:11171065; 2 more
- Gfod2 (glucose-fructose oxidoreductase domain containing 2): (TS28, knock-in reporter) PMID:24194600
- Fgfr2: (TS20, immunohistochemistry) PMID:12644244; (TS20, RNA in situ) PMID:1667382; 11 more
- Sox1: (TS19, knock-in reporter) PMID:12923295; (TS21, RT-PCR) PMID:30581079; 1 more
- Nrp1: (TS26, western) PMID:12897243; (TS28, RNA in situ) PMID:24952961; 5 more
- Hbegf (heparin-binding EGF-like growth factor): (TS21, RNA in situ) PMID:24952961; (TS26, RNA in situ) PMID:24952961; 2 more
- Prelid1: (TS28, northern) PMID:22666421
- Bco2 (beta-carotene oxygenase 2): (TS22, RT-PCR) PMID:25602705
- Mslnl: (TS28, knock-in reporter) PMID:24194600
- AF357359 (snoRNA AF357359): (TS27, northern) PMID:19264764
- Akap1: (TS28, western) PMID:9065479; (TS28, northern) PMID:9065479; 2 more
- Mib2: (TS19, RNA in situ) PMID:24952961; (TS24, RNA in situ) PMID:24952961; 5 more
- Mobp: (TS26, RNA in situ) PMID:24952961; (TS28, northern) PMID:9272636; 4 more
- Rras: (TS28, RT-PCR)
- Kdm5c: (TS21, RT-PCR) PMID:12023983; (TS21, northern) PMID:12023983; 6 more
- Gja10: (TS28, northern) PMID:10329667
- Pawr (pro-apoptotic WT1 regulator): (TS28, knock-in reporter) PMID:24194600
- Dbi: (TS21, RNA in situ) PMID:24952961; (TS24, RNA in situ) PMID:24952961; 3 more
- St8sia5: (TS28, RT-PCR) PMID:17883393; (TS28, RT-PCR) PMID:10381338; 5 more
- Foxa3: (TS22, RNA in situ) PMID:21122108
- Vamp2: (TS26, western) PMID:8738414; (TS28, western) PMID:11739749; 9 more
- Celrr: (TS28, knock-in reporter) PMID:26034286
- Fhl1: (TS28, northern) PMID:10906474; (TS23, RNA in situ) PMID:21267068
- Kpna6: (TS28, western) PMID:21479251
- Foxc2: (TS24, RNA in situ) PMID:24952961; (TS28, RNA in situ) PMID:24952961; 4 more
- Vezf1: (TS17, RNA in situ) PMID:14592969; (TS28, northern) PMID:9986727
- Nphs1 (nephrosis 1, nephrin): (TS21, RT-PCR) PMID:20534871
- Col6a3: (TS22, RT-PCR) PMID:8806434; (TS21, RT-PCR) PMID:8806434; 1 more
- Mrpl19: (TS28, RT-PCR) PMID:32987154
- Gabrb1: (TS24, RNA in situ) PMID:24952961; (TS28, knock-in reporter) PMID:24194600; 4 more
- Lgals1: (TS28, RNA in situ) PMID:24952961; (TS26, RNA in situ) PMID:24952961; 3 more
- Dzank1: (TS28, knock-in reporter) PMID:24194600
- Trnp1: (TS22, immunohistochemistry) PMID:23622239
- Meis1: (TS24, RNA in situ) PMID:24952961; (TS28, northern) PMID:23451132; 10 more
- Mrpl10: (TS28, RT-PCR) PMID:32987154
- Eif3m: (TS28, northern) PMID:10568747; (TS23, RNA in situ) PMID:10568747
- Ptpn2 (protein tyrosine phosphatase, non-receptor type 2): (TS28, northern) PMID:1731319
- Crkl: (TS27, RT-PCR) PMID:14614146; (TS28, western) PMID:7478571; 6 more
- Nbn: (TS22, RNA in situ) PMID:10915761; (TS28, northern) PMID:10640816; 1 more
- Cfl2: (TS28, northern) PMID:11809832
- Sema3b (sema domain, immunoglobulin domain (Ig), short basic domain, secreted, (semaphorin) 3B): (TS26, RNA in situ) PMID:20006658; (TS26, RNA in situ) PMID:24952961; 4 more
- Tead1: (TS21, RNA in situ) PMID:24952961; (TS19, RNA in situ) PMID:24952961; 4 more
- Cp (ceruloplasmin): (TS28, RT-PCR); (TS28, knock-in reporter) PMID:24194600; 6 more
- Pde5a: (TS24, RNA in situ) PMID:24952961; (TS26, RNA in situ) PMID:24952961; 4 more
- Cyp46a1: (TS28, RT-PCR) PMID:19633360; (TS28, RT-PCR) PMID:12745259; 4 more
- Hook3: (TS21, western) PMID:20152126; (TS28, western) PMID:20152126; 8 more
- Calca: (TS27, RT-PCR) PMID:19062206; (TS28, RT-PCR) PMID:19062206; 9 more
- Tap1 (transporter 1, ATP-binding cassette, sub-family B (MDR/TAP)): (TS23, RNA in situ) PMID:21267068
- Sema7a: (TS24, northern) PMID:9878861; (TS26, northern) PMID:9878861; 11 more
- Hoxa11: (TS21, RNA in situ) PMID:24952961; (TS28, RNA in situ) PMID:24952961; 2 more
- Tmod1 (tropomodulin 1): (TS28, western) PMID:12799133; (TS28, immunohistochemistry) PMID:12799133
- Ppp2r3d: (TS28, northern) PMID:9927208; (TS28, northern) PMID:18715506
- Lipg: (TS17, RNA in situ) PMID:15576837; (TS28, northern) PMID:10318835; 1 more
- Elp1: (TS22, western) PMID:39747033; (TS26, RT-PCR) PMID:39747033; 3 more
- Gcm2: (TS28, RNA in situ) PMID:24952961
- Foxo1: (TS28, northern) PMID:10880363; (TS28, knock-in reporter) PMID:24194600; 9 more
- Rnf25: (TS28, knock-in reporter) PMID:24194600
- Rspo4: (TS21, RNA in situ) PMID:30146491; (TS28, RNA in situ) PMID:24952961
- Ppp1r26: (TS28, knock-in reporter) PMID:24194600
- Kif2c: (TS28, knock-in reporter) PMID:24194600
- Scd1: (TS28, RT-PCR) PMID:19633360
- Camta2: (TS21, RNA in situ) PMID:24952961; (TS24, RNA in situ) PMID:24952961; 3 more
- Deup1: (TS28, knock-in reporter) PMID:24194600
- Hdgfl1: (TS23, RNA in situ) PMID:21267068
- Cadm1: (TS28, RNA in situ) PMID:24952961; (TS28, RNA in situ) PMID:11711859; 9 more
- Hacd3: (TS28, RT-PCR) PMID:17431699; (TS21, RT-PCR) PMID:17431699
- Appl1: (TS26, western) PMID:20665729; (TS28, western) PMID:20665729
- Chrm1 (cholinergic receptor, muscarinic 1, CNS): (TS24, RNA in situ) PMID:24952961; (TS28, RNA in situ) PMID:24952961; 3 more
- Caskin1: (TS23, RNA in situ) PMID:21267068; (TS28, knock-in reporter) PMID:24194600
- Adcy3: (TS28, RT-PCR); (TS28, knock-in reporter)
- Lrrc3: (TS23, RT-PCR) PMID:12466855; (TS17, RNA in situ) PMID:12466854; 2 more
- Txlna: (TS28, knock-in reporter) PMID:24194600
- Ppp3r2: (TS24, RNA in situ) PMID:24952961; (TS21, RNA in situ) PMID:24952961; 3 more
- Spock2: (TS28, RNA in situ) PMID:25138526
- Insrr: (TS19, RNA in situ) PMID:24952961; (TS28, RNA in situ) PMID:24952961; 3 more
- Pappa (pregnancy-associated plasma protein A): (TS17, RNA in situ) PMID:14973274; (TS28, RT-PCR) PMID:21586553; 1 more
- Coch: (TS19, RNA in situ) PMID:24952961; (TS21, RNA in situ) PMID:24952961; 3 more
- Tom1: (TS25, RNA in situ) PMID:10329004
- Bhmt: (TS25, RT-PCR) PMID:34702858; (TS27, RT-PCR) PMID:34702858; 4 more
- Ift38: (TS28, RT-PCR) PMID:23351563
- Mtcl1: (TS23, RNA in situ) PMID:21267068
- Msh2: (TS27, northern) PMID:8812455
- Rasgrf2: (TS26, RNA in situ) PMID:24952961; (TS21, RNA in situ) PMID:24952961; 2 more
- Atp5mk: (TS28, knock-in reporter) PMID:24194600
- Smarcb1: (TS19, RNA in situ) PMID:11095756; (TS28, western) PMID:9843504
- Ranbp2: (TS27, western) PMID:31427429; (TS28, RT-PCR) PMID:11353387
- Drd5: (TS28, RT-PCR); (TS28, RNA in situ) PMID:24952961
- Rps6ka2: (TS28, western) PMID:10430666; (TS28, northern) PMID:10430666
- Kera: (TS22, RNA in situ) PMID:15582152; (TS24, RNA in situ) PMID:15582152
- Tubb2b: (TS28, RT-PCR) PMID:20466094; (TS28, RT-PCR) PMID:26105993; 12 more
- Vma21: (TS28, RT-PCR) PMID:37756622; (TS28, western) PMID:37756622
- Slc18a2: (TS21, RNA in situ) PMID:24952961; (TS28, RNA in situ) PMID:24952961; 4 more
- Bmpr1a: (TS28, RNA in situ) PMID:24952961; (TS17, RNA in situ) PMID:19393343; 8 more
- Wdr12: (TS28, northern) PMID:11827460; (TS28, knock-in reporter) PMID:24194600
- Bax: (TS28, western) PMID:12851714; (TS28, western) PMID:18037375; 6 more
- Tmem97: (TS28, knock-in reporter) PMID:24194600
- Wdr17 (WD repeat domain 17): (TS28, RT-PCR) PMID:12401215; (TS23, RNA in situ) PMID:21267068

Structure: brain
Identifier: EMAPA:16894
Parent terms: is a organ; part of central nervous system; part of head
Child terms with annotated genes: forebrain (9265); hindbrain (7018); midbrain (5710); brain venous system (4); brain meninges (305); brain ventricle (649); brain floor plate (10); brainstem (2765); brain ventricular layer (3784); brain marginal layer (11); brain mantle layer (42); choroid plexus (2708); brain subventricular zone (1341); midbrain-hindbrain junction (202); brain blood vessel (87); brain ependyma (126); brain gray matter (7433); brain vascular element (180); brain white matter (337); circumventricular organ (13); forebrain-midbrain boundary region (1002); brain roof plate (1935); brain ventricle and choroid plexus (2866); neuromere (282)
